# ATPase P cat N

Organism: Homo sapiens
Source: Enrichr library Pfam InterPro Domains
Set type: genes whose proteins contain a domain or belong to a family
Resource: ftp://ftp.ebi.ac.uk/pub/databases/interpro/

Genes (16):
ATP12A, ATP13A4, ATP13A5, ATP1A1, ATP1A2, ATP1A3, ATP1A4, ATP2A1, ATP2A2, ATP2A3, ATP2B1, ATP2B2, ATP2B3, ATP2C1, ATP4A, IPR004014
